Gene list: RMG-I
Species: Homo sapiens
Database: Harmonizome dataset COSMIC Cell Line Gene CNV Profiles
Description: Human tumor cell line from ovarian mesonephroid adenocarcinoma. (BRENDA Tissue and Enzyme Source Ontology, BTO_0004930)
Set type: cell line
Association: gene-cell line associations by copy number variation of gene across cell lines
Measurement: copy number variation by microarray

High copy number (111):
MTVR2, TRIM25, ANKFN1, PSD4, UTP18, RNF126P1, DGKE, SCPEP1, PCTP, COIL, MIR3614, PAX8, C17orf67, AKAP1, MRPS23, MMD, NOG, MSI2, TMEM100, CUEDC1, HLF, MBTD1, NME2, NME1-NME2, NME1,
GDPD1, PRR11, MIR4736, COX11, CA10, SRSF1, SMG8, MIR301A, YPEL2, VEZF1, DYNLL2, MIR454, MIR4729, TOB1, MPO, TOB1-AS1, SPAG9, ANKRD40, MTMR4, MIR142, SKA2, ANKRD40CL, OR4D2, OR4D1, ABCC3,
LUC7L3, SEPTIN4, DHX40, TSPOAP1, STXBP4, WFIKKN2, EPX, MSX2P1, SUPT4H1, LPO, MKS1, TSPOAP1-AS1, CLTC, TRIM37, KIF2B, MRC2, LOC653653, TBC1D3P2, CA4, RPS6KB1, LINC02089, RNFT1, PPM1E, METTL2A, RAD51C,
TLK2, TEX14, EFCAB3, HEATR6, MIR4737, INTS2, MARCHF10, TBC1D3P1-DHX40P1, TANC2, LINC02875, TBX2, MED13, TBX4, CHCT1, PPM1D, APPBP2, BRIP1, BCAS3, USP32, THRA, CSF3, PSMD3, SNORD124, MED24, LRRC3C,
GSDMA, ORMDL3, GSDMB, ZPBP2, IKZF3, RXFP1, TOM1L1, HSF5, RNF43, MIR548W, SCARNA20

Low copy number (11):
- LINC00290 (long independently transcribed non-coding RNA 290)
- FGD4 (FYVE, RhoGEF and PH domain containing 4)
- UCHL5 (ubiquitin C-terminal hydrolase L5)
- CLCN4 (Cl-/H+ antiporter 4)
- SHROOM2 (shroom family member 2)
- TBL1X (transducin beta like 1 X-linked)
- CYP2A6 (cytochrome P450 family 2 subfamily A member 6)
- GPR143 (G protein-coupled receptor 143)
- MID1 (midline 1)
- PDE4D (phosphodiesterase 4D)
- HCG4B (HLA complex group 4B)
